GO term: bone marrow development
Species: Sus scrofa
Database: Gene Ontology annotations
Description: The process whose specific outcome is the progression of the bone marrow over time, from its formation to the mature structure.
Identifier: GO:0048539
Parent terms: is a tissue development; is a hematopoietic or lymphoid organ development; part of bone development
Aspect: biological process
Evidence codes: IEA electronic annotation

Genes annotated directly: involved in, IEA (4):
SBDS LRRC17 LRP5 PTPRC
